# hematopoietic stem cell homeostasis

Organism: Rattus norvegicus
Source: Gene Ontology annotations
Aspect: biological process
Evidence codes: IEA electronic annotation; ISO sequence orthology

Any biological process involved in the maintenance of the steady-state number of hematopoietic stem cells within a population of cells.

Genes annotated directly (4):
- Ccn3 (cellular communication network factor 3): involved in, ISO
- Znhit1 (zinc finger, HIT-type containing 1): involved in, ISO
- Bap1 (BRCA1 associated deubiquitinase 1): involved in, IEA; ISO
- Septin4 (septin 4): involved in, ISO

Genes annotated directly: acts upstream of or within, ISO (25):
Adar, Adgrg1, Arhgef5, Armcx1, Cadps2, Crispld1, Diaph3, Emcn, Ext1, Fbxo21, Foxa3, Fstl1, Glis2, Gprasp2, Mtch2, Myct1, Nbea, Nle1, P2ry14, Smarca2, Sox4, Stat1, Stat4, Tet2, Ubap2l

Identifier: GO:0061484
Parent terms: is a homeostasis of number of cells
